# cytosol to endoplasmic reticulum transport

Organism: Saccharomyces cerevisiae S288C
Source: Gene Ontology annotations
Aspect: biological process
Evidence codes: IMP mutant phenotype

The directed movement of substances from the cytosol to the endoplasmic reticulum of a cell.

Genes annotated directly (1):
- SEC63 (protein-transporting protein SEC63): involved in, IMP PMID:15671059

Identifier: GO:0046967
Synonyms: cytosol to ER transport
Parent terms: is a intracellular transport; is a transmembrane transport
